Organism: Bos taurus
Source: Gene Ontology annotations
Aspect: molecular function
Evidence codes: IBA biological aspect of ancestor

Genes annotated directly (1):
- CYP24A1 (cytochrome P450 family 24 subfamily A member 1): enables, IBA

GO term: 25-hydroxycholecalciferol-24-hydroxylase activity
Catalysis of the hydroxylation of C-24 of 25-hydroxycholecalciferol (25-hydroxyvitamin D3) to form 24(R),25-dihydroxycholecalciferol.
Identifier: GO:0008403
Synonyms: 25-hydroxyvitamin D3 24-hydroxylase activity
Parent terms: is a oxidoreductase activity, acting on paired donors, with incorporation or reduction of molecular oxygen; is a vitamin D 24-hydroxylase activity
